# methionine transport

Organism: Saccharomyces cerevisiae S288C
Source: Gene Ontology annotations
Aspect: biological process
Evidence codes: IDA direct assay

The directed movement of methionine, 2-amino-4-(methylthio)butanoic acid, into, out of or within a cell, or between cells, by means of some agent such as a transporter or pore.

Genes annotated directly (1):
- MUP1 (Mup1p): involved in, IDA PMID:11330701

Further genes annotated to more specific terms (1):
MUP3

Identifier: GO:0015821
Parent terms: is a sulfur amino acid transport; is a amino acid transport
Child terms with annotated genes: methionine import across plasma membrane (2)
